Pathway: Homochlorcyclizine H1-Antihistamine Action
Species: Mus musculus
Database: PathWhiz, Enrichment Map gene sets
Identifier: PW063751
Note: members projected from human orthologs

Genes (8):
Plcb1 Gnaq Hrh1 Nfkb1 Gnb1 Gng2 Prkcb Itpr1
